Organism: Mus musculus
Source: miEAA, GO Annotations indirect mature

microRNAs (5):
mmu-miR-709, mmu-miR-124-3p, mmu-miR-298-5p, mmu-miR-1955-5p, mmu-miR-125a-3p

microRNA set: 3-keto sterol reductase activity (GO:0000253)
